Term: VEXAS syndrome
Species: Homo sapiens
Database: DISEASES (Jensen lab), knowledge channel; confidence from 1 to 5
Description: A syndrome that is characterized by blood clots in veins, recurrent fevers, pulmonary abnormalities and vacuoles in myeloid cells and that has material basis in mutation in the UBA1 gene on chromosome Xp11.
Identifier: DOID:0080828
Synonyms: vacuoles, E1 enzyme, X-linked, autoinflammatory and somatic syndrome; VEXAS
Parent terms: is a X-linked monogenic disease; is a syndrome; is a autoimmune disease

Genes annotated directly (1):
- UBA1 (ubiquitin like modifier activating enzyme 1): confidence 5, MedlinePlus
